phosphatidylinositol phosphate binding (GO:1901981)
Danio rerio, FishEnrichr library GO Molecular Function 2018

Set type: genes annotated to a Gene Ontology molecular function

Genes (29):
zfyve28 rag2 dennd1b plekha3 sap30l si:dkey-76b14 wdr45 zgc:136254 dennd1a tecpr1a wipi2 rlbp1a wdr45b si:ch211-251f6 LOC100332293 golph3l clvs2 wipi1 cert1a ttpal golph3 cert1b phlda3 bbs5 tecpr1b
zgc:173443 rlbp1b si:dkey-27b3 ttpa
